Category: Peroxisome: transporter
Species: Caenorhabditis elegans
Database: WormCat

Genes (5):
- pmp-1 (ABC transporter domain-containing protein)
- pmp-2 (Peroxisomal Membrane Protein related)
- pmp-3 (ATP-binding cassette sub-family D member 4)
- pmp-4 (ABC transporter domain-containing protein)
- pmp-5 (ABC transmembrane type-1 domain-containing protein;ABC transporter domain-containing protein)
